Organism: Macaca mulatta
Source: Gene Ontology annotations
Aspect: cellular component
Evidence codes: IEA electronic annotation

Genes annotated directly (1):
- PCYT1A (phosphate cytidylyltransferase 1A, choline): located in, IEA

GO term: glycogen granule
Cytoplasmic bead-like structures of animal cells, visible by electron microscope. Each granule is a functional unit with the biosynthesis and catabolism of glycogen being catalyzed by enzymes bound to the granule surface.
Identifier: GO:0042587
Synonyms: glycogen particle
Parent terms: is a cellular anatomical structure; part of cytoplasm
